# L-isoleucine biosynthetic process

Organism: Schizosaccharomyces pombe
Source: Gene Ontology annotations
Aspect: biological process
Evidence codes: EXP inferred from experiment; IBA biological aspect of ancestor; IDA direct assay; IEA electronic annotation; IGI genetic interaction; IMP mutant phenotype; ISO sequence orthology

The chemical reactions and pathways resulting in the formation of L-isoleucine.

Genes annotated directly (5):
- eca39 (branched chain amino acid aminotransferase Eca39): involved in, IGI with UniProtKB:P38891 PMID:9483807
- ilv3 (dihydroxy-acid dehydratase): involved in, IMP PMID:35325114
- tda1 (threonine ammonia-lyase): involved in, IDA PMID:4698209; IEA; IBA
- ilv6 (acetolactate synthase regulatory subunit Ilv6): involved in, ISO
- ilv1 (acetolactate synthase catalytic subunit): involved in, EXP PMID:4698210; IGI with UniProtKB:P07342 PMID:8299177

Identifier: GO:1901705
Synonyms: L-isoleucine anabolism; L-isoleucine biosynthesis; L-isoleucine formation; L-isoleucine synthesis
Parent terms: is a aspartate family amino acid biosynthetic process; is a branched-chain amino acid biosynthetic process
